# destroyed

Organism: Homo sapiens
Source: Harmonizome dataset GeneRIF Biological Term Annotations
Set type: biological term
Association: gene-biological term associations from literature-supported statements describing functions of genes
Measurement: association by literature curation

Genes (9):
- CCNB1 (cyclin B1)
- CDC25A (cell division cycle 25A)
- CDK1 (cyclin dependent kinase 1)
- COMT (catechol-O-methyltransferase)
- MMP2 (matrix metallopeptidase 2)
- MMP9 (matrix metallopeptidase 9)
- PKD1 (polycystin 1, transient receptor potential channel interacting)
- RGS2 (regulator of G protein signaling 2)
- RHEB (Ras homolog, mTORC1 binding)
